Organism: Schizosaccharomyces pombe
Source: PomBase single-locus phenotype annotations

Genes whose perturbation gives this phenotype (1):
- cdc20 (DNA polymerase epsilon catalytic subunit Cdc20): cdc20-ct1 (amino_acid_mutation, Not assayed or wild type, Chromatin immunoprecipitation experiment) PMID:22718908

Phenotype: abolished mitotic DNA replication elongation
A cellular process phenotype observed in the vegetative growth phase of the life cycle in which DNA strand elongation involved in mitotic nuclear DNA replication does not occur.
Identifier: FYPO:0006727
Synonyms: abolished DNA strand elongation involved in mitotic DNA replication; abolished DNA strand elongation involved in nuclear cell cycle DNA replication; abolished mitotic DNA replication elongation during vegetative growth; mitotic DNA replication elongation abolished
Parent terms: is a abnormal mitotic DNA replication elongation
